# atypical teratoid rhabdoid tumor

Organism: Rattus norvegicus
Source: Alliance of Genome Resources disease annotations
Evidence codes: IEA electronic annotation

A brain cancer that is usually located in the brain, but can occur anywhere in the central nervous system.

Associated genes (2):
- Gpc3 (glypican 3): marker via orthology, IEA based on GPC3 (Hsa)
- Smarcb1 (SWI/SNF related BAF chromatin remodeling complex subunit B1): implicated via orthology, IEA based on Smarcb1 (Mmu), Snr1 (Dme)

Identifier: DOID:2129
Synonyms: ATRT; atypical teratoid/rhabdoid tumour; atypical teratoid tumor; rhabdoid tumor of the CNS; rhabdoid tumour of the CNS
Parent terms: is a brain cancer; is a teratoma; is a rhabdoid cancer
